Set: GOCC_CYTOSOLIC_SMALL_RIBOSOMAL_SUBUNIT
Species: Mus musculus
Database: MSigDB 2026.2.Mm, GO cellular component
Description: cytosolic small ribosomal subunit
Exact source: GO:0022627

Members (36):
Rps25, Rps23, Rps4x, Rps6, Rps9, Rps19, Rps24, Rps20, Rps28, Rps21, Rps3, Rps16, Rpsa, Rps26, Ddx3x, Larp4, Rps10, Rps27a, Rps13, Rps8, Rps12, Rps27, Rps3a1, Rps5, Rps2,
Rps7, Rps18, Rps14, Rps27l, Rps11, Dhx29, Fau, Rps15, Rps29, Rps17, Rps15a
